Phenotype: Carotid cavernous fistula
Species: Homo sapiens
Database: Human Phenotype Ontology gene annotations
Description: An abnormal connection between a carotid artery and the cavernous sinus.
Identifier: HP:0031157
Synonyms: Caroticocavernous fistula
Parent terms: is a Abnormal carotid artery morphology

Genes with this phenotype in their diseases (1):
- COL3A1 (collagen type III alpha 1 chain): autosomal dominant Ehlers-Danlos syndrome, vascular type (OMIM:130050, 27/638); Vascular Ehlers-Danlos syndrome (ORPHA:286, occasional)
